Organism: Homo sapiens
Source: ChEA3 tissue library, breast
Content: genes co-expressed with the factor in samples of this tissue

Co-expressed genes (300):
SNX21, GNAI2, PARP3, SORBS3, NFIC, HIC1, MED16, TRIOBP, WDTC1, TRIM8, H6PD, TK2, ZCCHC24, ARHGEF40, VAMP2, AHDC1, FZR1, CBX7, MBD3, CEP164, LSMEM2, ZBTB47, SKI, CCDC25, FUZ,
KANK2, WASF2, ZFP36L1, ZDHHC1, ZBTB7A, PLEKHA4, ROBO4, SIRT3, CATSPERH, NUDCD3, GNA11, TGFB1I1, CIC, NMT1, LMNA, TLE5, MIER2, PRAG1, MOCS1, LMOD1, RP11-949J7.8, TNS2, BAP1, HPS1, VPS51,
PHC2, OAF, SPRY1, ARHGEF10, CHMP3, GALT, SUFU, SLC25A37, HYI, ABHD17A, NUCB1, CDC42EP2, RAB11B, CAVIN1, LIMS2, FAM114A1, PLTP, LTBP4, ADGRA2, ECE1, RP11-324H7.1, PLIN3, LTBP3, RTF1, TCEAL9,
ZNF579, UBXN6, METAP2, P2RY11, MEF2D, APBB1, DYNC2I1, C1RL, JUN, TLN1, SHOX2, FHIP2B, DGAT1, NNMT, TCN2, ARAP3, PTPRM, DIXDC1, SLC27A1, ANKRD29, MXD4, TMCO4, POFUT4, JMJD8, DCHS1,
BTBD2, HDAC5, RPS6KA2, STAT6, NISCH, TNFSF12, RP11-903H12.5, CRTAP, MXI1, MXRA7, RERE, RIN2, MMP24, NEDD4L, CYB5R3, ZBTB4, APCDD1L, SMARCD3, PARVA, SUN2, NPRL3, LAMB2, RP11-542C16.2, SMG6, MAP3K6,
TIMP2, RPLP1, PNPLA2, ADD1, MAGI1, ZEB1, MAP2K7, EMP1, NUMBL, PIP5K1C, MYO1C, CHRNE, MYH11, DOC2A, TUBGCP2, SIX5, MAFF, IRF2BPL, PLD4, URAHP, ZNF358, ANGPTL2, SLC12A4, FAM133DP, PEX10,
POLR3GL, EGR1, SSPN, TMEM223, MMP24OS, SELENON, RAB11FIP5, THAP3, FBLN5, MPHOSPH8, TIMM13, CMTM3, GFOD3P, ZSCAN18, PLEKHM2, CYBRD1, TTF1, AQP1, ABL1, GTF2IRD1P1, DLEC1, LRP1, ZNF502, PPM1F, BICC1,
SBNO2, CWF19L2, WDR13, ADAM33, THBD, PDGFRB, EHD2, MIDN, MXD3, CTU1, FOSL2, HDAC7, NEUROD1, ENG, PEX6, PDLIM4, GABARAP, CCDC80, IP6K1, DENND2B, AP3D1, XXBAC-BCX105D18.9, CALCOCO1, RBM15B, CFAP96,
CHST14, SCRN2, STK11, TGFBR2, MAVS, CSF1, SPOUT1, STIMATE-MUSTN1, SYNPO, WBP4, STAB1, FKBP8, OSBPL1A, WDR6, AL513122.2, MICU3, CADM3, IRS2, RP11-179A10.2, ZFYVE28, MGAT1, TNS1, LZTS2, AC255361.1, CSNK1E,
IL1RAPL1, SYF2, SRF, PML, MFAP4, KLF2, SPARCL1, FOXP1, SCAP, HSPA12B, RAI2, CIRSR, ING2, DEPP1, CNTROB, WDR81, TLE2, ISM1, RASIP1, C1orf35, LARP6, AC013461.1, DALRD3, CCR10, CAVIN3,
DUSP1, ACTA2, BAIAP3, GTF2F1, COL6A1, HSPG2, CCDC107, NFATC4, RUSC2, SCAMP4, USP19, NMT2, C1R, GNG7, COL6A2, POLRMT, PHKG1, RALGDS, KHSRP, AC027612.6, AP2A2, PRMT2, CDH5, GPANK1, RNH1,
TSPAN9, UQCC5, CORT, PTGDR2, PIN4, ABHD14B, TECPR1, SREK1IP1, ZNF865, TMEM92, MUM1, SLC16A3, ARHGEF25, ARID5A, RBMS3, CCAR2, RP11-290O12.1, MXRA8, PLD2, SHC2, ME3, TMEM259, SERPING1, OSBPL5, BOC

Transcription factor: ZNF395 (zinc finger protein 395)
